SCAND1
Homo sapiens, Enrichr library BioPlex 2017

Set type: proteins that physically interact with the named protein or belong to its complex
Resource: http://bioplex.hms.harvard.edu/

Genes (16):
- PGBD1 (piggyBac transposable element derived 1)
- ZKSCAN4 (zinc finger with KRAB and SCAN domains 4)
- ZNF18 (zinc finger protein 18)
- ZNF202 (zinc finger protein 202)
- ZNF232 (zinc finger protein 232)
- ZNF24 (zinc finger protein 24)
- ZNF263 (zinc finger protein 263)
- ZNF394 (zinc finger protein 394)
- ZNF396 (zinc finger protein 396)
- ZNF397 (zinc finger protein 397)
- ZNF444 (zinc finger protein 444)
- ZNF483 (zinc finger protein 483)
- ZSCAN20 (zinc finger and SCAN domain containing 20)
- ZSCAN22 (zinc finger and SCAN domain containing 22)
- ZSCAN32 (zinc finger and SCAN domain containing 32)
- ZSCAN5A (zinc finger and SCAN domain containing 5A)
